GO term: cellular response to interleukin-11
Species: Mus musculus
Database: Gene Ontology annotations
Description: Any process that results in a change in state or activity of a cell (in terms of movement, secretion, enzyme production, gene expression, etc.) as a result of an interleukin-11 stimulus.
Identifier: GO:0071348
Synonyms: cellular response to IL-11
Parent terms: is a response to interleukin-11; is a cellular response to cytokine stimulus
Aspect: biological process
Evidence codes: IDA direct assay

Genes annotated directly (1):
- Sbno2 (strawberry notch 2): involved in, IDA PMID:25903009
